GO term: vascular associated smooth muscle cell migration
Species: Rattus norvegicus
Database: Gene Ontology annotations
Description: The orderly movement of a vascular associated smooth muscle cell from one site to another.
Identifier: GO:1904738
Synonyms: vascular smooth muscle cell migration
Parent terms: is a smooth muscle cell migration
Aspect: biological process
Evidence codes: IMP mutant phenotype; ISO sequence orthology

Genes annotated directly (6):
- Prnp (prion protein): involved in, IMP PMID:37819170
- Kcnn4 (potassium calcium-activated channel subfamily N member 4): involved in, IMP PMID:21463632
- Ddit3 (DNA-damage inducible transcript 3): involved in, ISO
- Enpp1 (ectonucleotide pyrophosphatase/phosphodiesterase 1): involved in, ISO
- Grb10 (growth factor receptor bound protein 10): acts upstream of or within, ISO
- Mir504 (microRNA 504): acts upstream of or within positive effect, ISO
